Organism: Mus musculus
Source: Enrichr library MGI Mammalian Phenotype 2017
Set type: genes associated with a phenotype

Genes (130):
- Kmt2a (lysine (K)-specific methyltransferase 2A)
- Itgam (integrin alpha M)
- Pik3cd (phosphatidylinositol-4,5-bisphosphate 3-kinase catalytic subunit delta)
- Pik3cg (phosphatidylinositol-4,5-bisphosphate 3-kinase catalytic subunit gamma)
- Fasl (Fas ligand)
- Lta (lymphotoxin A)
- Bbs5 (Bardet-Biedl syndrome 5)
- Lgals2 (lectin, galactose-binding, soluble 2)
- Mecom (MDS1 and EVI1 complex locus)
- Itgal (integrin alpha L)
- Trip13 (thyroid hormone receptor interactor 13)
- Thbs1 (thrombospondin 1)
- Selp (selectin, platelet)
- Mtss1 (MTSS I-BAR domain containing 1)
- Ywhaz (tyrosine 3-monooxygenase/tryptophan 5-monooxygenase activation protein, zeta polypeptide)
- Spta1 (spectrin alpha, erythrocytic 1)
- Chordc1 (cysteine and histidine rich domain containing 1)
- Il6st (interleukin 6 signal transducer)
- Npm1 (nucleophosmin 1)
- Muc2 (mucin 2)
- Vcam1 (vascular cell adhesion molecule 1)
- Was (Wiskott-Aldrich syndrome)
- Epas1 (endothelial PAS domain protein 1)
- Jak3 (Janus kinase 3)
- Itgb2 (integrin beta 2)
- Cyp19a1 (cytochrome P450, family 19, subfamily a, polypeptide 1)
- Lcn2 (lipocalin 2)
- Arhgef1 (Rho guanine nucleotide exchange factor 1)
- Pik3c2a (phosphatidylinositol-4-phosphate 3-kinase catalytic subunit type 2 alpha)
- Arpc4 (actin related protein 2/3 complex, subunit 4)
- Bex1 (brain expressed X-linked 1)
- Apoc4 (apolipoprotein C-IV)
- Ifnar1 (interferon (alpha and beta) receptor 1)
- Ncoa3 (nuclear receptor coactivator 3)
- Clpp (caseinolytic mitochondrial matrix peptidase proteolytic subunit)
- Itgb5 (integrin beta 5)
- Esr2 (estrogen receptor 2 (beta))
- Irf8 (interferon regulatory factor 8)
- Diaph1 (diaphanous related formin 1)
- Hprt1 (hypoxanthine phosphoribosyltransferase 1)
- Rac2 (Rac family small GTPase 2)
- Tlx1 (T cell leukemia, homeobox 1)
- Il10rb (interleukin 10 receptor, beta)
- Zfp36 (zinc finger protein 36)
- Timd4 (T cell immunoglobulin and mucin domain containing 4)
- Tusc2 (tumor suppressor 2, mitochondrial calcium regulator)
- Ltbp1 (latent transforming growth factor beta binding protein 1)
- Sh2b3 (SH2B adaptor protein 3)
- Mamld1 (mastermind-like domain containing 1)
- Ly6a (lymphocyte antigen 6 family member A)
- THUMPD3-AS1
- Mtus1 (mitochondrial tumor suppressor 1)
- Bmal1 (basic helix-loop-helix ARNT like 1)
- Ank1 (ankyrin 1, erythroid)
- Kras (Kras proto-oncogene, GTPase)
- Ptgs2 (prostaglandin-endoperoxide synthase 2)
- Mefv (Mediterranean fever)
- Nlrp6 (NLR family, pyrin domain containing 6)
- Sos1 (SOS Ras/Rac guanine nucleotide exchange factor 1)
- Alox15 (arachidonate 15-lipoxygenase)
- Cerk (ceramide kinase)
- Alg13 (asparagine-linked glycosylation 13)
- Asah1 (N-acylsphingosine amidohydrolase 1)
- Prdm16 (PR domain containing 16)
- Dcc (DCC netrin 1 receptor)
- Nckap1l (NCK associated protein 1 like)
- C8ORF4
- Atp11a (ATPase, class VI, type 11A)
- Bbc3 (BCL2 binding component 3)
- Ptpn11 (protein tyrosine phosphatase, non-receptor type 11)
- Sipa1 (signal-induced proliferation associated gene 1)
- Hba (hemoglobin alpha chain complex)
- Ctnnb1 (catenin beta 1)
- Bcr (BCR activator of RhoGEF and GTPase)
- Fas (Fas cell surface death receptor)
- Smad3 (SMAD family member 3)
- Cd27 (CD27 antigen)
- Fgg (fibrinogen gamma chain)
- INS
- Gp6 (glycoprotein 6 platelet)
- Ghrhr (growth hormone releasing hormone receptor)
- Raf1 (Raf1 proto-oncogene, serine/threonine kinase)
- Tnf (tumor necrosis factor)
- Nlrp3 (NLR family, pyrin domain containing 3)
- Fzd9 (frizzled class receptor 9)
- Ampd3 (adenosine monophosphate deaminase 3)
- Selplg (selectin, platelet (p-selectin) ligand)
- Gcnt1 (glucosaminyl (N-acetyl) transferase 1, core 2)
- Plcd1 (phospholipase C, delta 1)
- Ifng (interferon gamma)
- Icam1 (intercellular adhesion molecule 1)
- Vhl (von Hippel-Lindau tumor suppressor)
- Nkx2-3 (NK2 homeobox 3)
- Fermt3 (fermitin family member 3)
- Gsn (gelsolin)
- Tmem100 (transmembrane protein 100)
- Cxcr2 (C-X-C motif chemokine receptor 2)
- Ltb (lymphotoxin B)
- Mdm4 (MDM4 regulator of p53)
- Cdh5 (cadherin 5)
- B4galt1 (UDP-Gal:betaGlcNAc beta 1,4- galactosyltransferase, polypeptide 1)
- Jak2 (Janus kinase 2)
- Elmo1 (engulfment and cell motility 1)
- Ralb (Ras like proto-oncogene B)
- Samd9l (sterile alpha motif domain containing 9-like)
- Tmprss15 (transmembrane protease, serine 15)
- Ggnbp2 (gametogenetin binding protein 2)
- Foxp3 (forkhead box P3)
- Adipoq (adiponectin, C1Q and collagen domain containing)
- Plac8 (placenta-specific 8)
- Bub1 (BUB1, mitotic checkpoint serine/threonine kinase)
- Slc35c1 (solute carrier family 35, member C1)
- Smc6 (structural maintenance of chromosomes 6)
- Ccr6 (C-C motif chemokine receptor 6)
- C1ORF198
- Klf3 (Kruppel-like transcription factor 3 (basic))
- Flt3 (FMS-like tyrosine kinase 3)
- Bcl2l11 (BCL2 like 11)
- Ctsg (cathepsin G)
- Asxl1 (ASXL transcriptional regulator 1)
- Mgat4b (mannoside acetylglucosaminyltransferase 4, isoenzyme B)
- Tet2 (tet methylcytosine dioxygenase 2)
- Suz12 (SUZ12 polycomb repressive complex 2 subunit)
- Inpp5d (inositol polyphosphate-5-phosphatase D)
- Nfkbia (nuclear factor of kappa light polypeptide gene enhancer in B cells inhibitor, alpha)
- Flna (filamin, alpha)
- Ptpn6 (protein tyrosine phosphatase, non-receptor type 6)
- Nfkb1 (nuclear factor of kappa light polypeptide gene enhancer in B cells 1, p105)
- Rpe65 (retinal pigment epithelium 65)
- Arid4a (AT-rich interaction domain 4A)

Gene list: MP:0000218 increased leukocyte cell number
